# KLF12 (KLF transcription factor 12) (part 2 of 2)

Organism: Homo sapiens
Source: TFLink, small- and large-scale evidence

Targets, continued:
MYADM MYBBP1A MYBL1 MYBL2 MYC MYCBP MYCBP2 MYDGF MYH14 MYH9 MYL11 MYL12A MYO10 MYO19 MYO1B MYO1C MYO1D MYO1F MYO3A MYO5A MYO5B MYO9A MYO9B MYORG MYPOP
MYSM1 MZF1 MZT2A MZT2B NAA10 NAA20 NAA30 NAA35 NAA80 NABP1 NABP2 NACC1 NADK2 NAGA NAGK NAGLU NAIF1 NAMPT NAP1L1 NAP1L4 NAPA NAPB NAPG NARF NAT14
NAT9 NBEAL1 NBEAL2 NBPF1 NBPF11 NCAPD2 NCAPG2 NCAPH2 NCBP1 NCBP3 NCDN NCLN NCOA1 NCOA2 NCOA3 NCOA5 NCOR2 NCR3LG1 NCSTN NDE1 NDEL1 NDFIP1 NDOR1 NDRG1 NDST1
NDST2 NDUFA13 NDUFA5 NDUFA6 NDUFAF3 NDUFAF5 NDUFAF6 NDUFB11 NDUFB2 NDUFB3 NDUFS7 NDUFV2 NDUFV3 NEBL NECAB2 NECAP2 NEDD4 NEDD4L NEIL1 NEIL2 NEIL3 NEK11 NEK2 NEK5 NEK7
NELFA NELFCD NELFE NELL2 NEMP2 NENF NEO1 NET1 NEURL1B NEURL4 NEUROG1 NF2 NFAT5 NFATC2IP NFE2L1 NFE2L2 NFE2L3 NFIB NFIC NFKB2 NFKBIA NFKBID NFKBIL1 NFKBIZ NFRKB
NFYA NGLY1 NHERF1 NHERF2 NHLRC3 NHP2 NHSL3 NIBAN3 NICOL1 NID1 NIFK NIN NIPAL1 NIPSNAP1 NIPSNAP3A NIT1 NIT2 NKAIN1 NKAIN4 NKD1 NKTR NKX2-8 NLE1 NLGN1 NLN
NLRC5 NLRX1 NMD3 NME2 NME3 NME7 NME9 NMNAT1 NMRAL1 NMRK1 NMT1 NMT2 NMU NNT NOC2L NOC4L NOD1 NOL11 NOL3 NOL4L NOL7 NOLC1 NOM1 NOP16 NOP2
NOP56 NOP9 NOS1AP NOSIP NOTCH1 NOVA1 NOVA2 NOX5 NOXA1 NPAS1 NPAS3 NPAT NPC1 NPC2 NPHP1 NPHS1 NPLOC4 NPRL2 NPTX2 NPTXR NQO2 NR1H2 NR2C1 NR2C2 NR3C1
NR3C2 NR6A1 NRAS NRBF2 NRBP1 NRCAM NRDE2 NRGN NRM NRN1L NRP2 NRSN2 NSD2 NSFL1C NSG1 NSL1 NSMCE2 NSMF NSUN2 NSUN6 NT5C NT5C2 NT5C3A NT5DC1 NT5DC3
NT5E NT5M NTAN1 NTAQ1 NTN3 NUB1 NUBP2 NUCB1 NUDCD3 NUDT10 NUDT16 NUDT16L1 NUDT19 NUDT4 NUDT4B NUDT7 NUDT8 NUF2 NUFIP1 NUP133 NUP153 NUP155 NUP160 NUP188 NUP43
NUP50 NUP85 NUP93 NUTF2 NVL NXN NXPE3 NXPH4 NXT1 NYAP1 OARD1 OAT OAZ1 OBSCN-AS1 OBSL1 OCA2 OCC1 OCIAD1 ODAD1 ODAD3 ODF2L ODR4 OFD1 OGDH OGDHL
OGFOD2 OGFOD3 OGG1 OLA1 OLFML2A OLIG1 OLIG2 OOEP OPA1 OPN3 OPRL1 ORAI1 ORAI2 ORAI3 ORC2 ORC3 ORC4 OS9 OSBP2 OSBPL10 OSBPL1A OSBPL2 OSBPL3 OSBPL6 OSBPL9
OSER1 OSGIN2 OSR2 OST4 OSTF1 OSTM1 OTUB1 OTUB2 OTUD4 OTUD7A OTUD7B OTULIN OVCA2 OXCT1 OXNAD1 OXR1 OXSR1 P4HA1 P4HA2 P4HB PA2G4 PABIR1 PABPC1 PABPC4 PACS1
PACSIN2 PAFAH1B1 PAFAH1B2 PAFAH1B3 PAFAH2 PAICS PAK1IP1 PAK2 PAK4 PALD1 PALM2AKAP2 PALS1 PAM PAM16 PANK2 PANK3 PANK4 PANX1 PAPOLG PAPSS2 PAQR3 PAQR4 PAQR5 PAQR8 PARD3B
PARD6A PARD6B PARK7 PARL PARN PARP1 PARP11 PARP16 PARP2 PARP4 PARP6 PARP9 PATJ PATZ1 PAX2 PAX6 PAX9 PBK PBRM1 PBX1 PBX4 PC PCBD2 PCBP1 PCDH9
PCF11 PCGF1 PCGF2 PCGF3 PCGF5 PCK1 PCLAF PCLO PCM1 PCMT1 PCMTD1 PCMTD2 PCNA PCNP PCNT PCNX1 PCNX2 PCNX4 PCSK4 PCSK6 PCYOX1 PCYOX1L PCYT1A PDCD10 PDCD2
PDCD2L PDCD5 PDCD6 PDCD6IP PDCL3 PDE10A PDE11A PDE2A PDE4C PDE4D PDE5A PDE8A PDF PDGFC PDHA1 PDHX PDIA3 PDIA4 PDIA6 PDIK1L PDK1 PDK2 PDLIM2 PDLIM3 PDLIM5
PDLIM7 PDP2 PDPK1 PDSS1 PDSS2 PDXDC1 PDXK PDZD2 PDZD7 PEBP4 PECR PEDS1 PEDS1-UBE2V1 PEF1 PELI1 PELI3 PELO PEPD PER1 PER3 PERP PEX1 PEX10 PEX11B PEX14
PEX16 PEX3 PEX5 PFDN1 PFDN2 PFDN4 PFKFB2 PFKFB3 PFKFB4 PFKL PFKM PFKP PFN1 PGAM5 PGAP4 PGBD1 PGBD5 PGD PGM2 PHAF1 PHB1 PHC2 PHC3 PHETA1 PHETA2
PHF1 PHF19 PHF23 PHF3 PHF5A PHF7 PHKA2 PHKB PHKG2 PHLDA1 PHLDA3 PHLPP1 PHOSPHO1 PHOSPHO2 PHPT1 PHRF1 PHYH PHYKPL PI4K2B PI4KA PIAS1 PIAS3 PIBF1 PICALM PIDD1
PIEZO1 PIGA PIGG PIGN PIGP PIGQ PIGS PIGU PIGW PIK3CA PIK3CD PIK3IP1 PIK3R1 PIK3R2 PIM1 PIM3 PIN1 PIN4 PINK1 PINX1 PIP4K2A PIP4K2B PIP4K2C PISD PITRM1
PITX3 PIWIL4 PJA2 PJVK PKD2 PKDCC PKIB PKM PKMYT1 PKN1 PKN2 PKN3 PKNOX1 PKP2 PLA2G15 PLAGL2 PLAUR PLBD2 PLCB4 PLCD1 PLCD3 PLCG1 PLCG2 PLD1 PLD2
PLD3 PLD6 PLEKHA3 PLEKHF1 PLEKHF2 PLEKHG1 PLEKHG4 PLEKHG4B PLEKHG5 PLEKHH2 PLEKHH3 PLEKHJ1 PLEKHM1 PLEKHM3 PLEKHO1 PLIN3 PLK1 PLK2 PLK3 PLOD1 PLPP1 PLPP5 PLSCR4 PLTP PLXNA3
PLXNB2 PLXNB3 PMEL PMEPA1 PMF1 PML PMM1 PMVK PNKD PNKP PNMA1 PNMA2 PNMT PNPLA3 PNPLA8 PNRC1 PNRC2 POC1A POC1B POC1B-GALNT4 POC5 POFUT1 POFUT2 POFUT4 POGK
POGLUT3 POLA1 POLB POLD1 POLD2 POLD3 POLD4 POLDIP2 POLDIP3 POLE2 POLE3 POLE4 POLG POLG2 POLI POLK POLM POLN POLR1C POLR1D POLR1E POLR2A POLR2H POLR2I POLR2K
POLR3B POLR3C POLR3D POLR3F POLR3G POLR3GL POLR3H POLR3K POMP POMT1 POMT2 PON2 POP7 POR POU2F2 POU3F1 PPARA PPARD PPAT PPCS PPDPF PPFIA1 PPFIA2 PPFIA3 PPFIA4
PPFIBP1 PPHLN1 PPIA PPIC PPIF PPIL4 PPIL6 PPIP5K2 PPM1B PPM1D PPM1G PPM1J PPM1K PPM1L PPM1N PPME1 PPP1CA PPP1CB PPP1R10 PPP1R11 PPP1R12A PPP1R12B PPP1R12C PPP1R14B PPP1R14C
PPP1R16A PPP1R2 PPP1R21 PPP1R35 PPP1R37 PPP1R3B PPP1R3C PPP1R3E PPP1R42 PPP1R9A PPP2CA PPP2R2A PPP2R2C PPP2R3B PPP2R5A PPP2R5B PPP3CC PPP3R1 PPP4R1 PPP4R3A PPP5D1P PPP6R1 PPP6R2 PPT1 PPT2
PPTC7 PRC1 PRCP PRDM4 PRDM8 PRDX1 PRDX5 PRELID2 PRELID3A PRELID3B PREP PREPL PRICKLE1 PRICKLE4 PRIM2 PRIMA1 PRIMPOL PRKAA1 PRKAB1 PRKAG1 PRKAG2 PRKAR1A PRKAR2B PRKCH PRKCI
PRKCSH PRKCZ PRKD2 PRKDC PRKRA PRL PRMT1 PRMT2 PRMT2IP PROC PROCA1 PROKR1 PROSER1 PROSER3 PRPF3 PRPF39 PRPH PRPSAP1 PRPSAP2 PRR14 PRR14L PRR29 PRR5L PRRC2A PRRC2B
PRRG2 PRRT1 PRRX2 PRSS16 PRSS23 PRSS27 PRSS35 PRSS36 PRUNE1 PRXL2A PRXL2B PRXL2C PSAP PSD3 PSEN1 PSEN2 PSKH1 PSMA7 PSMB10 PSMB9 PSMC2 PSMC3 PSMC4 PSMD11 PSMD2
PSMD8 PSMD9 PSME1 PSME3IP1 PSME4 PSMF1 PSMG1 PSMG2 PSMG3 PSMG4 PSORS1C1 PSPH PSTK PTBP1 PTBP3 PTCD1 PTCH2 PTDSS2 PTEN PTER PTGER4 PTGES3 PTGES3L PTGR2 PTHLH
PTK2 PTK6 PTK7 PTMA PTMS PTP4A2 PTPA PTPN1 PTPN12 PTPN13 PTPN18 PTPN21 PTPN23 PTPN4 PTPRA PTPRH PTPRN PTRH1 PTRH2 PTRHD1 PTS PTTG1IP PUF60 PUM3 PURA
PURG PUS7 PUSL1 PVR PWWP3A PXDC1 PXMP2 PXMP4 PXN PYCR2 PYGL QKI QRICH1 QSOX1 QSOX2 QTGAL R3HDM2 RAB10 RAB11A RAB11B RAB11FIP1 RAB11FIP2 RAB11FIP3 RAB11FIP4 RAB12
RAB18 RAB1A RAB1B RAB21 RAB22A RAB23 RAB28 RAB2A RAB2B RAB30 RAB31 RAB33B RAB35 RAB36 RAB39A RAB3A RAB3B RAB3D RAB3IL1 RAB40B RAB40C RAB43 RAB4A RAB4B RAB5A
RAB5B RAB5C RAB6A RAB7A RAB8A RAB8B RAB9A RABAC1 RABEP2 RABEPK RABGAP1L RABGEF1 RABL3 RABL6 RAC1 RAC3 RACGAP1 RAD1 RAD17 RAD21 RAD23B RAD51 RAD51D RAD52 RAD54L
RAD9A RAET1G RAI14 RALA RALBP1 RALGAPA1 RALGAPA2 RALGDS RALGPS1 RALGPS2 RALY RAN RANBP1 RANBP17 RANBP3 RANGAP1 RANGRF RAP1B RAP1GAP RAP1GAP2 RAP1GDS1 RAP2A RAP2B RAP2C RAPGEF6
RAPH1 RARA RARS2 RASA1 RASA3 RASAL2 RASAL3 RASEF RASGEF1A RASGEF1B RASGEF1C RASGRP2 RASIP1 RASL11A RASSF3 RASSF4 RASSF8 RB1 RBBP6 RBBP7 RBCK1 RBFOX2 RBM10 RBM15 RBM15B
RBM19 RBM28 RBM3 RBM33 RBM34 RBM38 RBM45 RBM48 RBM4B RBM5 RBM6 RBMX2 RBP7 RBPJ RBPMS RBSN RBX1 RC3H1 RC3H2 RCAN1 RCAN3 RCCD1 RCE1 RCHY1 RCL1
RCN1 RCN2 RCOR1 RCOR3 RDM1 RECQL RECQL4 RECQL5 REEP4 REEP5 REEP6 RELA RELB RELCH RELL1 RELL2 RELT REPIN1 REPS1 RERE RESF1 REST RET RETREG1 RETREG2
RETREG3 REV1 REV3L REX1BD REXO4 REXO5 RFC1 RFC2 RFC5 RFESD RFFL RFK RFLNA RFNG RFX2 RFX6 RFXANK RGCC RGL2 RGS14 RGS16 RGS19 RGS5 RGS7 RGS9
RGS9BP RHBDF2 RHBDL1 RHBDL3 RHCE RHEBL1 RHOA RHOBTB1 RHOBTB2 RHOC RHPN1 RIC1 RIC8A RIC8B RIF1 RILP RILPL1 RILPL2 RIMKLA RIMOC1 RIMS2 RIMS3 RIMS4 RIOK2 RIOK3
RIOX2 RIPK1 RIT1 RITA1 RLIG1 RLIM RMC1 RMDN1 RMDN3 RMI1 RMI2 RMND1 RMND5A RMND5B RMP64 RNASE4 RNASEH1 RNASEH2A RNASEH2B RNASET2 RNF10 RNF103 RNF11 RNF115 RNF122
RNF126 RNF13 RNF130 RNF135 RNF138 RNF14 RNF141 RNF149 RNF168 RNF185 RNF187 RNF19A RNF19B RNF2 RNF20 RNF207 RNF213 RNF215 RNF217 RNF24 RNF32 RNF34 RNF38 RNF4 RNF41
RNF43 RNF8 RNFT1 RNFT2 RNGTT RNH1 RNMT RNPEP RNPS1 RO60 ROBO2 ROBO3 ROCK2 ROGDI ROPN1L ROR1 RP2 RPA1 RPE RPH3AL RPL10 RPL10A RPL12 RPL22 RPL26
RPL27 RPL27A RPL35 RPL36 RPL37 RPL39L RPL41 RPL5 RPL7A RPN1 RPN2 RPP14 RPP21 RPP40 RPRD1A RPS11 RPS13 RPS14 RPS15A RPS16 RPS17 RPS19 RPS2 RPS25 RPS27L
RPS4X RPS6KA1 RPS6KA2 RPS6KA3 RPS6KA5 RPS8 RPUSD4 RRAGB RRAGC RRM1 RRM2 RRM2B RRN3 RRP1 RRP15 RRP7A RRP8 RRS1 RSBN1 RSBN1L RSPH1 RSPH14 RSPH3 RSPH9 RSPO1
RSPRY1 RSRC1 RSRC2 RSRP1 RSU1 RTF1 RTF2 RTKN RTKN2 RTL5 RTL6 RTL8A RTL8C RTN2 RTN4 RTN4R RUBCN RUBCNL RUNDC1 RUNDC3B RUNX1T1 RUNX3 RUSC1 RUVBL1 RUVBL2
RWDD3 RXYLT1 S100A11 SAC3D1 SACK1B SACK1E SACS SAE1 SALL1 SAMD11 SAMD4B SAMD5 SAMD8 SAMHD1 SAMM50 SAMTOR SAP130 SAP18 SAP30BP SAPCD2 SAR1A SARAF SARM1 SARS1 SARS2
SAT1 SATB2 SAXO2 SAXO6 SBF1 SBNO2 SCAF1 SCAF11 SCAF4 SCAF8 SCAMP4 SCAMP5 SCAND3 SCAP SCAPER SCARB1 SCARB2 SCFD1 SCMH1 SCML1 SCN3B SCN4A SCN4B SCN5A SCN8A
SCN9A SCUBE1 SCUBE3 SDC2 SDE2 SDHA SDHAF3 SDHAF4 SDHB SDHC SDR39U1 SEC11A SEC13 SEC14L1 SEC16A SEC22A SEC22C SEC23A SEC24B SEC31A SEC61A1 SEC61A2 SEC61B SEC62 SEC63
SECISBP2 SECISBP2L SEL1L2 SELENOH SELENOK SELENOM SELENOO SELENOS SELENOW SEMA3B SEMA3C SEMA3F SEMA4C SEMA4F SEMA6A SEMA6C SENP1 SENP5 SENP6 SENP8 SEPHS1 SEPTIN10 SEPTIN12 SEPTIN2 SEPTIN3
SEPTIN4 SEPTIN5 SEPTIN8 SEPTIN9 SERF2 SERGEF SERHL2 SERINC4 SERP1 SERPINB6 SERPINI1 SERTAD3 SESN1 SESTD1 SETD1A SETD3 SETD4 SETDB1 SETDB2 SETMAR SETX SEZ6L2 SF3A2 SF3A3 SF3B2
SF3B6 SFI1 SFMBT1 SFR1 SFRP5 SFSWAP SFT2D2 SFXN2 SGCA SGCB SGK1 SGK3 SGMS1 SGMS2 SGO1 SGO2 SGSM3 SGTA SGTB SH2B1 SH2B3 SH2D2A SH2D3C SH2D4A SH3BGRL3
SH3BP1 SH3BP4 SH3D19 SH3GL2 SH3GLB2 SH3KBP1 SH3RF1 SH3RF2 SHANK3 SHARPIN SHB SHC1 SHISAL2B SHKBP1 SHMT1 SHOC2 SHPK SHQ1 SIAE SIAH1 SIGMAR1 SIK2 SIKE1 SIL1 SIM2
SIN3B SIPA1L1 SIPA1L3 SIRAL1 SIRAL2 SIRT1 SIRT5 SIRT6 SIVA1 SIX1 SKA1 SKAP2 SKI SKIC2 SKIC8 SKIDA1 SKOR1 SKP2 SLAIN2 SLBP SLC11A2 SLC12A2 SLC12A4 SLC12A5 SLC12A6
SLC12A7 SLC12A9 SLC15A4 SLC16A1 SLC16A10 SLC16A13 SLC16A3 SLC16A5 SLC16A6 SLC17A5 SLC17A7 SLC19A1 SLC1A1 SLC1A4 SLC1A5 SLC20A1 SLC22A15 SLC22A2 SLC22A4 SLC22A5 SLC24A1 SLC25A1 SLC25A15 SLC25A16 SLC25A19
SLC25A20 SLC25A23 SLC25A24 SLC25A25 SLC25A27 SLC25A28 SLC25A29 SLC25A3 SLC25A30 SLC25A32 SLC25A33 SLC25A35 SLC25A36 SLC25A39 SLC25A40 SLC25A42 SLC25A45 SLC25A5 SLC25A51 SLC25A6 SLC27A3 SLC27A4 SLC27A5 SLC27A6 SLC29A2
SLC2A1 SLC2A4 SLC2A8 SLC30A10 SLC30A4 SLC30A6 SLC30A7 SLC31A2 SLC33A1 SLC35A3 SLC35A4 SLC35A5 SLC35B1 SLC35B2 SLC35C1 SLC35D1 SLC35D3 SLC35E2B SLC35E3 SLC35E4 SLC35F2 SLC35F3 SLC35F5 SLC35H1 SLC37A1
SLC38A12 SLC38A2 SLC38A6 SLC38A9 SLC39A13 SLC39A14 SLC39A3 SLC39A4 SLC3A2 SLC41A2 SLC41A3 SLC43A1 SLC44A1 SLC46A1 SLC4A11 SLC4A2 SLC4A3 SLC4A8 SLC50A1 SLC52A2 SLC5A3 SLC5A6 SLC61A1 SLC66A1 SLC66A2
SLC68A1 SLC6A15 SLC6A17 SLC6A6 SLC71A1 SLC75A1 SLC7A2 SLC7A5 SLC8A2 SLC8B1 SLC9A1 SLC9A5 SLC9A7 SLC9B1 SLC9D1 SLCO4A1 SLCO4C1 SLX9 SMAD2 SMAD3 SMARCA2 SMARCA4 SMARCAL1 SMARCC1 SMARCD1
SMARCD2 SMARCD3 SMC4 SMDT1 SMG1 SMG6 SMG7 SMG8 SMG9 SMIM10L2A SMIM10L2B SMIM12 SMIM13 SMIM14 SMIM15 SMIM20 SMIM8 SMKR1 SMOX SMPD1 SMPD2 SMPD3 SMPD4 SMTN SMUG1
SMURF2 SMYD4 SNAI3 SNAP29 SNAP91 SNAPC2 SNAPC3 SNAPC4 SNAPIN SND1 SNIP1 SNN SNRK SNRNP200 SNRNP25 SNRNP48 SNRNP70 SNRPA1 SNRPB SNRPE SNTB2 SNTG2 SNUPN SNX10 SNX11
SNX15 SNX17 SNX21 SNX22 SNX24 SNX25 SNX3 SNX33 SNX5 SNX6 SNX7 SNX8 SOAT1 SOBP SOCS1 SOCS3 SOCS5 SOCS7 SOD2 SON SORBS1 SORT1 SOS1 SOS2 SOWAHC
SOX12 SOX7 SOX9 SP1 SP2 SP3 SP4 SPA17 SPACA6 SPACA9 SPAG16 SPAG17 SPAG4 SPAG9 SPATA1 SPATA13 SPATA20 SPATA24 SPATA2L SPATA33 SPATA4 SPATA6 SPATS2 SPCS3 SPDL1
SPECC1 SPECC1L SPG21 SPG7 SPHK2 SPIDR SPINT2 SPIRE1 SPMAP2L SPMIP4 SPMIP8 SPNS1 SPOP SPOUT1 SPPL2B SPPL3 SPR SPRING SPRY2 SPRYD3 SPRYD4 SPRYD7 SPSB1 SPSB2 SPSB3
SPTBN1 SPTBN4 SPTSSA SQLE SQSTM1 SRBD1 SRCAP SRCIN1 SRD5A1 SREBF2 SRGAP1 SRI SRP14 SRP54 SRP9 SRPK1 SRPK3 SRPRA SRR SRRD SRRM5 SRRT SRSF1 SRSF11 SRSF2
SRSF4 SRSF5 SRSF9 SRXN1 SS18L1 SS18L2 SSBP2 SSH2 SSNA1 SSR1 SSX2IP ST13 ST20 ST3GAL1 ST3GAL2 ST3GAL5 ST3GAL6 ST6GALNAC2 ST6GALNAC6 ST7L STAC STAC2 STAG3 STAP2 STARD3
STARD3NL STARD4 STARD5 STARD9 STAT1 STAT2 STAT3 STAT6 STAU1 STEAP2 STEAP3 STIMATE STIMATE-MUSTN1 STK10 STK17A STK17B STK26 STK3 STK32C STK35 STK38 STK38L STK4 STK40 STKLD1
STMN1 STMP1 STN1 STOM STOML1 STPG2 STRADA STRADB STRN STRN3 STUB1 STX10 STX11 STX12 STX16 STX16-NPEPL1 STX17 STX1B STX2 STX3 STX7 STXBP5L STYK1 STYX SUB1
SUFU SUGCT SUGT1 SUMO1 SUN1 SUN2 SUPT16H SUPT20H SUPT3H SUPT4H1 SUPT5H SURF1 SURF2 SURF4 SUSD3 SUV39H1 SVBP SVIL SVIP SVOP SWI5 SWT1 SYBU SYCE1L SYCE2
SYCE3 SYCP2L SYDE2 SYK SYMPK SYN2 SYN3 SYNC SYNCRIP SYNE2 SYNGR2 SYNGR3 SYNGR4 SYNJ1 SYNJ2 SYNM SYNRG SYP SYPL1 SYS1 SYS1-DBNDD2 SYT17 SYT2 SYT7 SYTL4
SZRD1 TACC2 TACC3 TACO1 TADA2B TADA3 TAF3 TAF4B TAF5L TAF9 TAF9B TAFA2 TAGLN2 TAMM41 TANC1 TANGO2 TANK TAOK2 TAOK3 TAP1 TAPBP TARBP2 TARS2 TASOR2 TATDN2
TATDN3 TBC1D10B TBC1D13 TBC1D15 TBC1D17 TBC1D19 TBC1D22A TBC1D23 TBC1D2B TBC1D31 TBC1D8 TBCA TBCB TBCC TBCD TBCE TBK1 TBL1XR1 TBL3 TBPL1 TBX18 TBX3 TBX6 TC2N TCAF1
TCAIM TCEA1 TCEA2 TCF19 TCF25 TCF3 TCF4 TCF7 TCF7L1 TCFL5 TCOF1 TCP1 TCTA TCTN1 TDP1 TDP2 TDRD7 TEAD1 TEAD3 TEAD4 TEC TECPR1 TECPR2 TECR TEDC1
TEF TEFM TEKTIP1 TENT4A TENT4B TENT5B TENT5C TESC TESK1 TESMIN TET2 TET3 TEX10 TEX2 TEX22 TEX261 TEX264 TEX30 TEX38 TFAP2A TFAP4 TFB1M TFE3 TFEB TGDS
TGFB1 TGFBR1 TGIF2 TGOLN2 TGS1 THAP10 THAP11 THAP12 THAP3 THAP6 THAP7 THAP8 THEM4 THEM6 THOC6 THOC7 THOP1 THRA THRAP3 THRB THUMPD1 THYN1 TIAM1 TIAM2 TICAM1
TICAM2 TICRR TIGAR TIGD1 TIGD4 TIGD6 TIGD7 TIMCC TIMM17A TIMM21 TIMM44 TIMM50 TIMP1 TINF2 TIPE1 TIPIN TIPRL TJP1 TK1 TLCD1 TLCD2 TLCD3B TLE1 TLE3 TLE4
TLE5 TLE6 TLK1 TLK2 TLN1 TLNRD1 TLR5 TLX3 TM2D1 TM2D3 TM7SF3 TM9SF4 TMBIM1 TMBIM4 TMBIM6 TMC4 TMC5 TMCC1 TMCC2 TMCO4 TMCO6 TMED1 TMED10 TMED5 TMED7
TMEM102 TMEM107 TMEM116 TMEM120A TMEM120B TMEM121B TMEM126B TMEM127 TMEM128 TMEM129 TMEM131 TMEM134 TMEM141 TMEM143 TMEM147 TMEM14A TMEM14B TMEM14C TMEM150A TMEM164 TMEM165 TMEM168 TMEM169 TMEM170B TMEM18
TMEM181 TMEM185B TMEM187 TMEM192 TMEM198 TMEM203 TMEM208 TMEM209 TMEM219 TMEM221 TMEM222 TMEM223 TMEM229A TMEM231 TMEM242 TMEM245 TMEM25 TMEM250 TMEM254 TMEM259 TMEM26 TMEM263 TMEM267 TMEM39B TMEM41A
TMEM41B TMEM45A TMEM50B TMEM51 TMEM52 TMEM53 TMEM62 TMEM63C TMEM68 TMEM69 TMEM79 TMEM87A TMEM87B TMEM9 TMEM91 TMEM92 TMEM98 TMEM9B TMOD3 TMPO TMPPE TMPRSS2 TMSB10 TMTC2 TMTC4
TMUB2 TMX4 TNFAIP8 TNFRSF10B TNFRSF10C TNFRSF10D TNFRSF12A TNFRSF19 TNFRSF21 TNFSF12 TNFSF9 TNIP1 TNK2 TNNC2 TNNI3 TNNI3K TNNT1 TNRC6A TNRC6C TOB1 TOB2 TOE1 TOGARAM1 TOLLIP TOM1
TOM1L1 TOMM40L TOP3B TOP6BL TOR1A TOR1B TOR3A TOX4 TP53BP1 TP53BP2 TP53I11 TP53I3 TP53INP1 TP53INP2 TP53TG5 TP73 TPCN1 TPCN2 TPD52 TPD52L2 TPI1 TPM3 TPMT TPP1 TPR
TPRG1L TPRN TPST1 TPST2 TPT1 TRA2B TRABD2B TRADD TRAF1 TRAF2 TRAF4 TRAK2 TRAPPC10 TRAPPC2 TRAPPC2B TRAPPC3 TRAPPC4 TRDMT1 TRERF1 TREX1 TREX2 TRIB1 TRIM14 TRIM2 TRIM21
TRIM24 TRIM28 TRIM29 TRIM3 TRIM36 TRIM37 TRIM39 TRIM52 TRIM59 TRIM62 TRIM65 TRIM9 TRIO TRIOBP TRIP13 TRIP4 TRIQK TRIR TRMT1 TRMT112 TRMT1L TRMT2A TRMT5 TRNAU1AP TRPC1
TRPC4AP TRPM4 TRRAP TSC1 TSEN2 TSEN34 TSEN54 TSG101 TSGA10 TSHZ3 TSLIG3A TSLIG3C TSLP TSN TSNAXIP1 TSPAN10 TSPAN14 TSPAN15 TSPAN17 TSPAN9 TSR1 TSR3 TSSK3 TSSK6 TSTD1
TSTD2 TTBK1 TTC12 TTC16 TTC19 TTC21B TTC23 TTC23L TTC27 TTC3 TTC32 TTC39A TTC39B TTC39C TTC4 TTF2 TTK TTL TTLL1 TTLL12 TTLL6 TTPAL TTYH3 TUB TUBA1A
TUBA1B TUBA1C TUBA4A TUBB TUBB2A TUBB4B TUBG1 TUBG2 TUBGCP3 TUBGCP6 TUT7 TWF1 TWF2 TXLNA TXN TXN2 TXNDC11 TXNDC17 TXNRD1 TXNRD2 TXNRD3 TYK2 TYRO3 TYW3 UACA
UAP1 UAP1L1 UBA1 UBA3 UBA52 UBB UBC UBE2D1 UBE2D2 UBE2D3 UBE2E1 UBE2G1 UBE2H UBE2I UBE2J2 UBE2K UBE2L3 UBE2N UBE2O UBE2Q1 UBE2Q2 UBE2S UBE2W UBE2Z UBE3A
UBE3B UBE3C UBE3D UBE4B UBFD1 UBIAD1 UBL5 UBP1 UBQLN4 UBR2 UBR3 UBR5 UBR7 UBTD1 UBTD2 UBTF UBXN2A UBXN2B UCHL5 UCK2 UCKL1 UCP2 UFD1 UFL1 UFM1
UFSP1 UGCG UGDH UGGT1 UGGT2 UGP2 UGT8 UHRF1 UHRF2 UIMC1 ULBP1 ULBP3 ULK2 ULK3 ULK4 UNC119 UNC13B UNC45A UNC5B UNC93B1 UNG UNK UNKL UPF1 UPF2
UPF3A UPK1A UPP2 UQCC4 UQCC6 UQCRC2 UQCRQ URB1 URB2 URGCP URI1 URM1 UROD USB1 USE1 USF2 USF3 USO1 USP1 USP11 USP12 USP13 USP14 USP15 USP2
USP24 USP25 USP27X USP3 USP31 USP32 USP35 USP36 USP37 USP39 USP4 USP42 USP43 USP45 USP48 USP5 USP53 USP6NL USP7 USP8 USPL1 UTP14A UTP18 UTP20 UTP3
UTP6 UTRN UTS2B UVSSA VAC14 VAMP1 VAMP2 VAMP3 VAMP4 VANGL1 VAPA VARS1 VARS2 VASN VASP VAT1 VAV2 VAX2 VCAN VCF1 VCL VCP VCPKMT VDAC2 VDAC3
VEGFA VEZF1 VEZT VGLL4 VIM VIPR2 VIRMA VKORC1L1 VMA12 VMA22 VMP1 VPS13A VPS13B VPS26A VPS26C VPS28 VPS36 VPS37C VPS37D VPS4B VPS54 VPS72 VPS8 VPS9D1 VRK1
VRK2 VSIG10 VTN VWA1 VWA3B VWA5B2 VWA7 WAC WARS1 WARS2 WASF2 WASHC2A WASHC3 WASHC4 WASHC5 WDCP WDFY1 WDFY2 WDR1 WDR11 WDR12 WDR13 WDR19 WDR20 WDR24
WDR25 WDR27 WDR31 WDR37 WDR38 WDR41 WDR43 WDR44 WDR45 WDR45B WDR47 WDR53 WDR54 WDR55 WDR59 WDR62 WDR70 WDR73 WDR76 WDR81 WDR83 WDR87 WDR89 WDR90 WDR91
WEE1 WFDC3 WHR1 WIPI1 WIPI2 WIZ WNK1 WNT11 WNT6 WRN WSB1 WTAP WTIP WWC1 WWOX WWP1 XBP1 XIAP XKR6 XPC XPNPEP3 XPO1 XPO6 XPR1 XRCC1
XRCC2 XRCC3 XXYLT1 XYLB YAF2 YAP1 YBEY YBX1 YDJC YES1 YIF1B YIPF3 YIPF5 YJU2 YJU2B YKT6 YME1L1 YOD1 YPEL1 YPEL2 YRDC YTHDF1 YTHDF2 YWHAB YWHAE
YWHAH YWHAQ YWHAZ YY1 ZAR1L ZBED11 ZBED4 ZBED8 ZBTB18 ZBTB24 ZBTB35 ZBTB37 ZBTB40 ZBTB42 ZBTB45 ZBTB7B ZBTB7C ZC2HC1A ZC2HC1C ZC3H10 ZC3H12A ZC3H12C ZC3H13 ZC3H3 ZC3H4
ZC3H6 ZC3H7A ZC3H7B ZC3HAV1 ZC3HC1 ZCCHC10 ZCCHC2 ZCCHC24 ZCCHC4 ZCCHC7 ZCWPW1 ZCWPW2 ZDHHC1 ZDHHC12 ZDHHC14 ZDHHC17 ZDHHC2 ZDHHC20 ZDHHC21 ZDHHC23 ZDHHC3 ZER1 ZFAND2A ZFAND2B ZFAND3
ZFAND6 ZFAT ZFP1 ZFP14 ZFP28 ZFP30 ZFP36L2 ZFP62 ZFP69B ZFP90 ZFPL1 ZFR ZFTRAF1 ZFYVE1 ZFYVE19 ZFYVE21 ZFYVE28 ZGRF1 ZHX1 ZHX1-C8orf76 ZHX3 ZKSCAN2 ZKSCAN3 ZMAT3 ZMIZ2
ZMPSTE24 ZMYM1 ZMYM2 ZMYM5 ZMYM6 ZMYND12 ZNF10 ZNF112 ZNF133 ZNF134 ZNF14 ZNF140 ZNF142 ZNF143 ZNF146 ZNF160 ZNF174 ZNF18 ZNF180 ZNF181 ZNF184 ZNF189 ZNF197 ZNF205 ZNF207
ZNF213 ZNF217 ZNF219 ZNF223 ZNF229 ZNF23 ZNF233 ZNF239 ZNF24 ZNF25 ZNF250 ZNF251 ZNF256 ZNF260 ZNF263 ZNF276 ZNF277 ZNF280B ZNF281 ZNF282 ZNF285 ZNF292 ZNF296 ZNF3 ZNF302
ZNF304 ZNF318 ZNF319 ZNF321P ZNF322 ZNF324 ZNF335 ZNF337 ZNF34 ZNF345 ZNF354A ZNF354B ZNF358 ZNF365 ZNF367 ZNF384 ZNF385A ZNF391 ZNF395 ZNF398 ZNF404 ZNF408 ZNF410 ZNF414 ZNF420
ZNF425 ZNF432 ZNF438 ZNF44 ZNF443 ZNF444 ZNF446 ZNF451 ZNF461 ZNF467 ZNF470 ZNF471 ZNF48 ZNF484 ZNF488 ZNF490 ZNF497 ZNF500 ZNF507 ZNF517 ZNF518A ZNF524 ZNF525 ZNF526 ZNF527
ZNF528 ZNF529 ZNF536 ZNF549 ZNF550 ZNF552 ZNF555 ZNF557 ZNF558 ZNF561 ZNF565 ZNF566 ZNF567 ZNF568 ZNF57 ZNF574 ZNF575 ZNF576 ZNF579 ZNF581 ZNF582 ZNF584 ZNF585B ZNF593 ZNF594
ZNF596 ZNF599 ZNF606 ZNF607 ZNF611 ZNF616 ZNF621 ZNF623 ZNF624 ZNF627 ZNF629 ZNF638 ZNF639 ZNF641 ZNF652 ZNF654 ZNF664 ZNF667 ZNF684 ZNF688 ZNF691 ZNF696 ZNF699 ZNF7 ZNF703
ZNF706 ZNF709 ZNF71 ZNF721 ZNF736 ZNF74 ZNF746 ZNF747 ZNF75A ZNF761 ZNF764 ZNF765 ZNF766 ZNF768 ZNF771 ZNF775 ZNF778 ZNF783 ZNF784 ZNF786 ZNF787 ZNF790 ZNF791 ZNF792 ZNF793
ZNF800 ZNF805 ZNF808 ZNF813 ZNF816 ZNF821 ZNF823 ZNF829 ZNF837 ZNF839 ZNF841 ZNF843 ZNF845 ZNF860 ZNF880 ZNF888 ZNFX1 ZNG1A ZNHIT3 ZNHIT6 ZNRD2 ZNRF2 ZNRF3 ZPR1 ZSCAN10
ZSCAN2 ZSCAN20 ZSCAN22 ZSCAN32 ZSCAN5A ZSCAN9 ZSWIM7 ZSWIM9 ZXDC ZYG11A ZYG11B ZZZ3
